embryonic/larval copper cell
Drosophila melanogaster, Alliance of Genome Resources curated wild-type expression

Specialized cell of the larval midgut. It secretes acid and accumulates copper. It shows a distinct apical invagination, with an opening to the lumen. The invagination is flask shaped in the posteriormost copper cells with a narrow opening, while anteriormost copper cells are beaker shaped and their opening to the lumen is larger.

Identifier: FBbt:00001887
Synonyms: calycocyte; embryonic/larval cuprophilic cell; larval cuprophilic cell
Parent terms: is a copper cell; is a posterior endoderm derivative; is a larval midgut enterocyte; part of embryonic/larval middle midgut

Genes expressed here (19):
- MtnE (Metallothionein E): (larval stage, in situ reporter) PMID:21870250
- Dh31 (Diuretic hormone 31): (third instar larval stage, immunohistochemistry) PMID:19319573
- Mip (Myoinhibiting peptide precursor): (third instar larval stage, immunohistochemistry) PMID:19319573
- cora (coracle): (third instar larval stage, immunohistochemistry) PMID:16537648
- pHCl-2 (pH-sensitive chloride channel 2): (third instar larval stage, in situ reporter) PMID:27172217
- dve (defective proventriculus): (third instar larval stage, in situ reporter) PMID:19319573
- TyrRII (Tyramine receptor II): (third instar larval stage, in situ reporter) PMID:25743690
- alpha-Spec (alpha Spectrin): (third instar larval stage, immunohistochemistry) PMID:16537648
- NPF (neuropeptide F): (third instar larval stage, in situ reporter) PMID:19319573
- for (foraging): (third instar larval stage, in situ reporter) PMID:30303018
- Tre1 (Trapped in endoderm 1): (embryonic stage 13, RNA in situ) PMID:14691551
- sn (singed): (wandering third instar larval stage, immunohistochemistry) PMID:17855510
- lab (labial): (third instar larval stage, in situ reporter) PMID:19319573; (larval stage, in situ reporter) PMID:32269334
- ATP7 (ATP7): (third instar larval stage, in situ reporter) PMID:18321764
- MtnD (Metallothionein D): (larval stage, in situ reporter) PMID:21870250
- Apc2 (Adenomatous polyposis coli 2): (third instar larval stage, immunohistochemistry) PMID:10473121
- kst (karst): (third instar larval stage, immunohistochemistry) PMID:16537648
- path (pathetic): (third instar larval stage, in situ reporter) PMID:20698983
- Myo61F (Myosin 61F): (wandering third instar larval stage, immunohistochemistry) PMID:17855510
